Gadus ogac: curated Gene Ontology annotations
Source: UniProt-GOA
Evidence codes: ISS sequence or structural similarity

endoplasmic reticulum membrane (cellular component, GO:0005789)
- sec61a (Protein transport protein Sec61 subunit alpha): located in, ISS

pronephric nephron development (biological process, GO:0039019)
- sec61a: involved in, ISS

protein targeting to ER (biological process, GO:0045047)
- sec61a: involved in, ISS
